# ZNF626 (zinc finger protein 626)

Organism: Homo sapiens
Source: ChEA3 tissue library, ovary
Content: genes co-expressed with the factor in samples of this tissue

Co-expressed genes (300):
ZNF737, ZNF708, ZNF253, ZNF506, ZNF681, ZNF93, ZNF43, ZNF148, PCMTD1, ZBTB44, ZNF493, ZNF322, PCMTD2, ZNF254, ZNF208, PHC3, GLRX5, ZNF14, HBP1, ZBTB41, KLHL24, PLCG2, VN1R85P, NRSN1, MRPL42,
MAGT1, TIA1, ZNF680, KANSL1L, PCNP, TMEM106B, ALG10B, ZNF91, CREB1, TMEM50B, ZNF800, PPEF2, DIPK2A, ZBTB10, NDUFB1, ZNF701, PPP4R3B, AHR, ARPC5, ZNF623, ZNF100, ZNF252P, ZNF808, KCTD12, SKIL,
RP11-255H23.2, ZNF292, ZNF268, CARF, ZNF709, CREBRF, ZNF440, ZNF451, APPL1, MOB1A, SH3YL1, FBXL5, PHIP, NAB1, DPY19L4, ZNF33A, HIPK3, MAT2B, SLC30A6, DCUN1D1, RBBP4, ZNF627, YIPF4, FNIP1, ZNF250,
ZNF518A, EPC1, PATJ, ZNF117, REST, SLC30A7, EIF2AK2, LIN7C, STK38L, ZNF502, MYNN, PPP1CB, TMEM67, SACK1A, OMA1, MBOAT1, SCAF11, RO60, RICTOR, KRIT1, AGO3, KCND2, ZIK1, TRIM38, STEAP2,
ZNF525, SYPL1, TBL1XR1, ZNF354B, EPM2AIP1, PTPN4, SLC35A3, GTPBP10, PLXDC2, GOLM2, PNRC1, SLC33A1, THADA, ZNF426, CPNE3, AFTPH, UBR2, PPP4R2, FAM8A1, LYRM7, NEK11, DOK5, ZMYM6, TMEM209, N4BP2L1,
CTD-2245F17.3, COP1, SAMD9, TOR1AIP2, ATP6AP2, SCAI, ZNF649, USP53, ZDHHC21, ZNF140, SFT2D2, RASSF9, ETNK1, CEP70, SPAST, PEX1, FGD4, ENPP4, THNSL1, EIF4E3, RSBN1, PPM1A, CAPZA2, BNIP3P8, SESN3,
SENP7, RSBN1L, BKGD, MPP7, CEPT1, ZNF559, ESR1, SUGT1, ZNF98, SAMD13, ZNF107, FRMD4B, ZFX, ZNF430, RP11-705C15.2, LMBRD1, FEM1B, ZNF880, PEX13, ZNF791, CHL1, IFIT1, ZNF844, KATNBL1, WASL,
ATL2, ZNF124, TNFSF10, RP11-255H23.5, EXOC4, AC005086.3, ZNF564, THAP5, ZC3H6, CLN5, SP3, MSR1, HEATR5A, SELENOP, DUSP19, DCAF10, ZNF529, CXADR, ZNF678, INO80D, ZNF730, HSPE1P13, ZNF431, SORL1, SERP1,
B3GALNT1, STAG2, ZYG11B, PUS7L, NSUN3, DENND1B, ZNF28, TMEM33, TMEM165, SSR1, ZNF772, ARHGEF3, OSBPL10, ATF7IP, FAM204A, ZNF486, ZNF136, TANK, ANAPC16, MFN1, FZD3, AOPEP, ATM, SAMTOR, PLLP,
VPS50, HOOK3, XIAP, AP001052.1, ZNF443, ARHGAP5, SLPI, OXR1, NAALADL2, H2BC4, PHB2, PIAS2, BMPR2, ZNF770, CD46, BIRC6, PREPL, ZNF765, TBC1D15, CTDSPL2, PLSCR1, XPO1, MAN1A2, FBXL3, ZMYM1,
SLC35A5, AZIN1, H1-3, TCP11L2, HNRNPLL, ADD3, ING4, VCPIP1, ZNF528, BMPR1B, MORC3, VPS13C, ZNF32, FBXO21, AC009977.1, ZNF485, THUMPD1, ENPP5, NR1D2, NCKAP1, MIER1, S100PBP, ZNF561, CP, BLOC1S6,
LRRC75A, ZNF738, ST8SIA4, MINDY2, CTD-2192J16.17, RGS9, IFIH1, BNIP3P10, BNIP3P40, CMTM6, ARL14EP, ARID2, SLC25A40, RP11-313J2.1, WDR72, H1-2, ZKSCAN1, MAGED2, CUL5, UBN2, ARHGAP12, RIF1, ADNP, ZMYM4, GPR34
